TMEM132A
Homo sapiens, miEAA, miRTarBase mature

microRNAs (3):
hsa-miR-26b-5p, hsa-miR-29c-3p, hsa-miR-615-3p
